# Areflexia

Organism: Homo sapiens
Source: Human Phenotype Ontology gene annotations

Absence of neurologic reflexes such as the knee-jerk reaction.

Genes with this phenotype in their diseases (266):
- PDSS1: deafness-encephaloneuropathy-obesity-valvulopathy syndrome (OMIM:614651, 1/2)
- EPG5: neurodevelopmental disorder with parkinsonism or other movement abnormalities (OMIM:621506, 2/14)
- MYL2: Congenital fiber-type disproportion myopathy (ORPHA:2020, frequent)
- COX6A1: Charcot-Marie-Tooth disease recessive intermediate D (OMIM:616039)
- HMGCR: muscular dystrophy, limb-girdle, autosomal recessive 28 (OMIM:620375, 1/1)
- MYO1H: central hypoventilation syndrome, congenital, 2, and autonomic dysfunction (OMIM:619482, 1/3)
- TTN: Autosomal recessive centronuclear myopathy (ORPHA:169186, occasional)
- GAN (gigaxonin): Giant axonal neuropathy (ORPHA:643, very frequent); giant axonal neuropathy 1 (OMIM:256850, 1/1)
- KIF1A: neuropathy, hereditary sensory and autonomic, type 2A (OMIM:201300)
- RXYLT1: Walker-Warburg syndrome (ORPHA:899, very frequent)
- HK1: Charcot-Marie-Tooth disease type 4G (ORPHA:99953, very frequent); Charcot-Marie-Tooth disease type 4G (OMIM:605285, 21/21)
- ALG6: ALG6-congenital disorder of glycosylation 1C (OMIM:603147, 1/1)
- RILPL1: oculopharyngodistal myopathy 4 (OMIM:619790, 2/2); Oculopharyngodistal myopathy (ORPHA:98897, occasional)
- ACTA1: Intermediate nemaline myopathy (ORPHA:171433, occasional); congenital myopathy 2c, severe infantile, autosomal dominant (OMIM:620278, 3/3); Congenital fiber-type disproportion myopathy (ORPHA:2020, frequent); 3 more
- ACO2: infantile cerebellar-retinal degeneration (OMIM:614559, 5/8)
- MTRFR: Combined oxidative phosphorylation defect type 7 (ORPHA:254930, occasional); combined oxidative phosphorylation defect type 7 (OMIM:613559, 12/13)
- ATP1A3: Cerebellar ataxia-areflexia-pes cavus-optic atrophy-sensorineural hearing loss syndrome (ORPHA:1171, very frequent); Alternating hemiplegia of childhood (ORPHA:2131, occasional); cerebellar ataxia-areflexia-pes cavus-optic atrophy-sensorineural hearing loss syndrome (OMIM:601338, 11/11)
- MORC2: Charcot-Marie-Tooth disease axonal type 2Z (OMIM:616688, 1/4); developmental delay, impaired growth, dysmorphic facies, and axonal neuropathy (OMIM:619090, 8/25)
- PEX11B: peroxisome biogenesis disorder 14B (OMIM:614920)
- FBXO28: developmental and epileptic encephalopathy 100 (OMIM:619777, 3/10)
- FIG4: Charcot-Marie-Tooth disease type 4J (OMIM:611228)
- UBA1 (ubiquitin like modifier activating enzyme 1): Infantile-onset X-linked spinal muscular atrophy (ORPHA:1145, very frequent); infantile-onset X-linked spinal muscular atrophy (OMIM:301830, 1/1)
- BICD2: autosomal dominant childhood-onset proximal spinal muscular atrophy with contractures (OMIM:615290)
- RETREG1: neuropathy, hereditary sensory and autonomic, type 2A (OMIM:201300); neuropathy, hereditary sensory and autonomic, type 2B (OMIM:613115)
- TBCD: Early-onset progressive diffuse brain atrophy-microcephaly-muscle weakness-optic atrophy syndrome (ORPHA:496641, occasional)
- PEX5: peroxisome biogenesis disorder 2A (Zellweger) (OMIM:214110)
- AMPD1: myopathy due to myoadenylate deaminase deficiency (OMIM:615511, 1/1)
- CADM3: Charcot-Marie-Tooth disease, axonal, type 2FF (OMIM:619519, 1/4)
- PIK3R5 (phosphoinositide-3-kinase regulatory subunit 5): Spinocerebellar ataxia with axonal neuropathy type 2 (ORPHA:64753, very frequent); ataxia with oculomotor apraxia type 3 (OMIM:615217, 3/4)
- GUK1: mitochondrial DNA depletion syndrome-21 (OMIM:621071, 2/4)
- ELFN1: Dursun-Ozgul neurodevelopmental syndrome (OMIM:621344, 1/6)
- PMM2: PMM2-congenital disorder of glycosylation (OMIM:212065, 11/20)
- COL12A1: Ullrich congenital muscular dystrophy 2 (OMIM:616470, 2/3); Myopathic Ehlers-Danlos syndrome (ORPHA:536516, occasional)
- KCNJ18: thyrotoxic periodic paralysis, susceptibility to, 2 (OMIM:613239, 3/7)
- PIGB: developmental and epileptic encephalopathy, 80 (OMIM:618580, 2/11)
- ZFHX3 (zinc finger homeobox 3): spinocerebellar ataxia type 4 (OMIM:600223)
- JAG1: Alagille syndrome due to a JAG1 point mutation (OMIM:118450)
- CHCHD10: frontotemporal dementia and/or amyotrophic lateral sclerosis 2 (OMIM:615911, 6/6); lower motor neuron syndrome with late-adult onset (OMIM:615048, 5/5); Lower motor neuron syndrome with late-adult onset (ORPHA:276435, frequent)
- PLEC: Plectin-related limb-girdle muscular dystrophy R17 (ORPHA:254361, occasional)
- TNNT1: nemaline myopathy 5C, autosomal dominant (OMIM:620389, 1/2)
- SOX10: PCWH syndrome (OMIM:609136)
- DNM2: fetal akinesia-cerebral and retinal hemorrhage syndrome (OMIM:615368, 1/3); autosomal dominant centronuclear myopathy (OMIM:160150, 13/14); Charcot-Marie-Tooth disease dominant intermediate B (OMIM:606482)
- SYT2: congenital myasthenic syndrome 7 (OMIM:616040, 10/10); myasthenic syndrome, congenital, 7B, presynaptic, autosomal recessive (OMIM:619461, 6/7)
- RCC1 (regulator of chromosome condensation 1): infection-induced acute-onset axonal neuropathy (OMIM:621333, 18/21)
- RYR1 (ryanodine receptor 1): congenital multicore myopathy with external ophthalmoplegia (OMIM:255320); Autosomal recessive centronuclear myopathy (ORPHA:169186, occasional); Congenital myopathy with myasthenic-like onset (ORPHA:424107, frequent)
- SCN9A: neuropathy, hereditary sensory and autonomic, type 2A (OMIM:201300)
- DPAGT1 (dolichyl-phosphate N-acetylglucosaminephosphotransferase 1): Congenital myasthenic syndrome with glycosylation defect (ORPHA:353327, frequent)
- PIEZO2: arthrogryposis, distal, with impaired proprioception and touch (OMIM:617146, 9/9)
- PLEKHG4: Spinocerebellar ataxia type 4 (ORPHA:98765, occasional)
- GEMIN5: neurodevelopmental disorder with cerebellar atrophy and motor dysfunction (OMIM:619333, 4/25)
- TTPA (alpha tocopherol transfer protein): Ataxia with vitamin E deficiency (ORPHA:96, very frequent); familial isolated deficiency of vitamin E (OMIM:277460)
- LRSAM1: Charcot-Marie-Tooth disease axonal type 2P (OMIM:614436)
- CDK5: lissencephaly 7 with cerebellar hypoplasia (OMIM:616342, 10/10)
- OCRL: oculocerebrorenal syndrome (OMIM:309000); Oculocerebrorenal syndrome of Lowe (ORPHA:534, very frequent)
- ABCD3: Oculopharyngodistal myopathy (ORPHA:98897, occasional)
- AIFM1: Severe X-linked mitochondrial encephalomyopathy (ORPHA:238329, very frequent); X-linked Charcot-Marie-Tooth disease type 4 (ORPHA:101078, very frequent); X-linked hereditary sensory and autonomic neuropathy with hearing loss (OMIM:300614); 1 more
- PRORP: combined oxidative phosphorylation deficiency 54 (OMIM:619737, 1/8)
- OPA1: Autosomal dominant optic atrophy, classic form (ORPHA:98673, very rare)
- GMPPB: Congenital myasthenic syndrome with glycosylation defect (ORPHA:353327, frequent)
- IFRD1: Spinocerebellar ataxia type 18 (ORPHA:98771, very frequent)
- LAMB2: Pierson syndrome (OMIM:609049, 1/4); Synaptic congenital myasthenic syndrome (ORPHA:98915, occasional)
- LAMA2: muscular dystrophy, limb-girdle, autosomal recessive 23 (OMIM:618138, 1/1); congenital merosin-deficient muscular dystrophy 1A (OMIM:607855)
- PAX7: myopathy, congenital, progressive, with scoliosis (OMIM:618578, 2/5)
- UNC13A: neurodevelopmental disorder with hypotonia, epilepsy, and absent speech (OMIM:621455, 1/2)
- ASCC1: spinal muscular atrophy with congenital bone fractures 2 (OMIM:616867, 2/2)
- SCN2A: Alternating hemiplegia of childhood (ORPHA:2131, occasional)
- AARS1 (alanyl-tRNA synthetase 1): developmental and epileptic encephalopathy, 29 (OMIM:616339, 3/3); trichothiodystrophy 8, nonphotosensitive (OMIM:619691, 1/2); Charcot-Marie-Tooth disease axonal type 2N (OMIM:613287)
- TFG: Hereditary motor and sensory neuropathy, Okinawa type (ORPHA:90117, very frequent); hereditary motor and sensory neuropathy, Okinawa type (OMIM:604484)
- MYOT: myofibrillar myopathy 3 (OMIM:609200)
- SLC1A3: Alternating hemiplegia of childhood (ORPHA:2131, occasional)
- MME: Spinocerebellar ataxia type 43 (ORPHA:497764, frequent); Charcot-Marie-Tooth disease axonal type 2T (OMIM:617017)
- TPM3: Intermediate nemaline myopathy (ORPHA:171433, occasional); Congenital fiber-type disproportion myopathy (ORPHA:2020, frequent); Childhood-onset nemaline myopathy (ORPHA:171439, occasional)
- BIN1: myopathy, centronuclear, 2 (OMIM:255200); Autosomal recessive centronuclear myopathy (ORPHA:169186, occasional)
- PLA2G6: neurodegeneration with brain iron accumulation 2A (OMIM:256600)
- ARSI: Autosomal recessive spastic paraplegia type 66 (ORPHA:401815, frequent)
- CNTN1 (contactin 1): Compton-North congenital myopathy (OMIM:612540, 2/16)
- CACNA1A: Alternating hemiplegia of childhood (ORPHA:2131, occasional)
- ERLIN1: Autosomal recessive spastic paraplegia type 62 (ORPHA:401785, occasional)
- MEGF10: MEGF10-related myopathy (OMIM:614399, 6/8); congenital myopathy 10B (OMIM:620249, 1/1)
- NEB: Intermediate nemaline myopathy (ORPHA:171433, occasional); Childhood-onset nemaline myopathy (ORPHA:171439, occasional); nemaline myopathy 2 (OMIM:256030)
- PRX: Charcot-Marie-Tooth disease type 4F (OMIM:614895); Charcot-Marie-Tooth disease type 3 (OMIM:145900, 1/1)
- SETX: Spinocerebellar ataxia with axonal neuropathy type 2 (ORPHA:64753, very frequent); spinocerebellar ataxia, autosomal recessive, with axonal neuropathy 2 (OMIM:606002, 41/47)
- TECPR2: hereditary spastic paraplegia 49 (OMIM:615031, 5/5); Hereditary sensory and autonomic neuropathy due to TECPR2 mutation (ORPHA:320385, frequent)
- PRNP: Gerstmann-Straussler-Scheinker syndrome (ORPHA:356, frequent); Gerstmann-Straussler-Scheinker syndrome (OMIM:137440)
- NUTM2B-AS1 (NUTM2B antisense RNA 1): Oculopharyngodistal myopathy (ORPHA:98897, occasional)
- PDXK: neuropathy, hereditary motor and sensory, type VIc, with optic atrophy (OMIM:618511, 4/4)
- ACER3: alkaline ceramidase 3 deficiency (OMIM:617762, 2/2)
- COL13A1: Synaptic congenital myasthenic syndrome (ORPHA:98915, occasional)
- PYROXD1: myofibrillar myopathy 8 (OMIM:617258)
- ALDH4A1: Hyperprolinemia type 2 (ORPHA:79101, occasional)
- MTM1: X-linked myotubular myopathy (OMIM:310400, 18/29)
- CFL2: nemaline myopathy 7 (OMIM:610687, 1/2)
- POMGNT2: Walker-Warburg syndrome (ORPHA:899, very frequent)
- ALG2: Congenital myasthenic syndrome with glycosylation defect (ORPHA:353327, frequent)
- GBF1: Charcot-Marie-Tooth Disease, axonal, type 2GG (OMIM:606483, 5/6)
- SAR1B (secretion associated Ras related GTPase 1B): Chylomicron retention disease (ORPHA:71, very rare)
- UGDH: developmental and epileptic encephalopathy, 84 (OMIM:618792, 2/30)
- HADHB: Mitochondrial trifunctional protein deficiency (ORPHA:746, very frequent)
- ABHD5 (abhydrolase domain containing 5, lysophosphatidic acid acyltransferase): Neutral lipid storage disease with ichthyosis (ORPHA:98907, frequent)
- FXR1: myopathy, congenital, with respiratory insufficiency and bone fractures (OMIM:618822, 1/4); myopathy, congenital proximal, with minicore lesions (OMIM:618823)
- DST: hereditary sensory and autonomic neuropathy type 6 (OMIM:614653, 1/3)
- SCN4A: paramyotonia congenita of Von Eulenburg (OMIM:168300, 1/1)
- APTX: ataxia, early-onset, with oculomotor apraxia and hypoalbuminemia (OMIM:208920, 12/13)
- COQ4: neonatal encephalomyopathy-cardiomyopathy-respiratory distress syndrome (OMIM:616276, 3/3)
- RNU6ATAC: Mendez-Johnson immunoneurologic syndrome (OMIM:621585, 1/1)
- OPA3: Autosomal dominant optic atrophy and cataract (ORPHA:67036, frequent)
- SURF1: Charcot-Marie-Tooth disease type 4K (OMIM:616684)
- HADHA: Mitochondrial trifunctional protein deficiency (ORPHA:746, very frequent); mitochondrial trifunctional protein deficiency 1 (OMIM:609015, 7/9)
- RAB7A: Charcot-Marie-Tooth disease type 2B (OMIM:600882)
- KARS1: Charcot-Marie-Tooth disease recessive intermediate B (OMIM:613641)
- POMT1: Walker-Warburg syndrome (ORPHA:899, very frequent)
- SELENON: Congenital fiber-type disproportion myopathy (ORPHA:2020, frequent)
- PPP1R21: neurodevelopmental disorder with hypotonia, facial dysmorphism, and brain abnormalities (OMIM:619383, 1/6)
- TYMP: mitochondrial DNA depletion syndrome 1 (OMIM:603041, 27/33)
- PRPS1: X-linked Charcot-Marie-Tooth disease type 5 (ORPHA:99014, very frequent); Lethal ataxia with deafness and optic atrophy (ORPHA:1187, frequent); Arts syndrome (OMIM:301835)
- CNTNAP2: CNTNAP2-related developmental and epileptic encephalopathy (ORPHA:163681, occasional)
- INF2: Charcot-Marie-Tooth disease dominant intermediate E (OMIM:614455, 12/12)
- NOTCH2NLC: Oculopharyngodistal myopathy (ORPHA:98897, occasional)
- LGI4: arthrogryposis multiplex congenita 1, neurogenic, with myelin defect (OMIM:617468, 1/1)
- DHX16: neuromuscular disease and ocular or auditory anomalies with or without seizures (OMIM:618733, 1/4)
- TWNK: mitochondrial DNA depletion syndrome 7 (hepatocerebral type) (OMIM:271245, 2/2); sensory ataxic neuropathy, dysarthria, and ophthalmoparesis (OMIM:607459, 5/7); progressive external ophthalmoplegia with mitochondrial DNA deletions, autosomal dominant 3 (OMIM:609286); 1 more
- PEX1 (peroxisomal biogenesis factor 1): peroxisome biogenesis disorder 1A (Zellweger) (OMIM:214100)
- SPEG (striated muscle enriched protein kinase): myopathy, centronuclear, 5 (OMIM:615959, 1/3); Autosomal recessive centronuclear myopathy (ORPHA:169186, occasional)
- LMNA: Charcot-Marie-Tooth disease type 2B1 (ORPHA:98856, frequent); Charcot-Marie-Tooth disease type 2B1 (OMIM:605588)
- TPM2: Congenital fiber-type disproportion myopathy (ORPHA:2020, frequent); Childhood-onset nemaline myopathy (ORPHA:171439, occasional)
- MTMR14: autosomal dominant centronuclear myopathy (OMIM:160150, 13/14)
- PNPLA2: neutral lipid storage myopathy (OMIM:610717, occasional); Neutral lipid storage disease with myopathy (ORPHA:98908, occasional)
- PLAAT3: lipodystrophy, familial partial, type 9 (OMIM:620683, 2/7)
- NDRG1: Charcot-Marie-Tooth disease type 4D (OMIM:601455, 2/2)
- PPP2R5D: Houge-Janssens syndrome type 1 (ORPHA:457279, very rare)
- VAPB: Autosomal dominant adult-onset proximal spinal muscular atrophy (ORPHA:209335, frequent); amyotrophic lateral sclerosis type 8 (OMIM:608627)
- TRPV4: Charcot-Marie-Tooth disease axonal type 2C (OMIM:606071, 40/42); autosomal dominant distal hereditary motor neuronopathy 8 (OMIM:600175, 20/20); scapuloperoneal spinal muscular atrophy, autosomal dominant (OMIM:181405)
- TIMM50 (translocase of inner mitochondrial membrane 50): 3-methylglutaconic aciduria type 9 (OMIM:617698, 1/1)
- POLG: Recessive mitochondrial ataxia syndrome (ORPHA:94125, frequent); Alpers-Huttenlocher syndrome (ORPHA:726, frequent); sensory ataxic neuropathy, dysarthria, and ophthalmoparesis (OMIM:607459, 5/7); 3 more
- HINT1: Autosomal recessive axonal neuropathy with neuromyotonia (ORPHA:324442, occasional)
- ERGIC1: Neurogenic arthrogryposis multiplex congenita (ORPHA:1143, frequent)
- SCYL2: arthrogryposis multiplex congenita 4, neurogenic, with agenesis of the corpus callosum (OMIM:618766, 6/6); Neurogenic arthrogryposis multiplex congenita (ORPHA:1143, frequent)
- PEX2: peroxisome biogenesis disorder 5A (Zellweger) (OMIM:614866, 2/4)
- COL6A1: Bethlem myopathy 1A (OMIM:158810, 1/1)
- PNKP: ataxia - oculomotor apraxia type 4 (OMIM:616267, 11/11); Charcot-Marie-Tooth disease type 2B2 (OMIM:605589)
- MFN2: multiple symmetric lipomatosis (OMIM:151800, 1/1); neuropathy, hereditary motor and sensory, type 6A (OMIM:601152); Charcot-Marie-Tooth disease type 2A2 (OMIM:609260)
- RRM1: progressive external ophthalmoplegia with mitochondrial dna deletions, autosomal recessive 6 (OMIM:620647, 1/5)
- SCO2: cardioencephalomyopathy, fatal infantile, due to cytochrome c oxidase deficiency 1 (OMIM:604377, 3/3); Autosomal recessive axonal Charcot-Marie-Tooth disease due to copper metabolism defect (ORPHA:521411, frequent)
- TAMM41: combined oxidative phosphorylation deficiency 56 (OMIM:620139, 2/2)
- STAC3: Bailey-Bloch congenital myopathy (OMIM:255995, 1/1)
- SNAP25: congenital myasthenic syndrome 18 (OMIM:616330, 1/1)
- SLC25A21: mitochondrial DNA depletion syndrome 18 (OMIM:618811, 1/1)
- ITGA7: Congenital fiber-type disproportion myopathy (ORPHA:2020, frequent)
- SMN1: spinal muscular atrophy, type 1 (OMIM:253300)
- KCNK9 (potassium two pore domain channel subfamily K member 9): Birk-Barel syndrome (ORPHA:166108, occasional)
- FLVCR1: Posterior column ataxia-retinitis pigmentosa syndrome (ORPHA:88628, occasional); posterior column ataxia-retinitis pigmentosa syndrome (OMIM:609033, 14/14)
- CNTNAP1: congenital hypomyelinating neuropathy 3 (OMIM:618186, 1/3); lethal congenital contracture syndrome 7 (OMIM:616286)
- PEX12: peroxisome biogenesis disorder 3A (Zellweger) (OMIM:614859, 1/1); peroxisome biogenesis disorder type 3B (OMIM:266510, 1/1)
- MPZ: neuropathy, congenital hypomyelinating, 2 (OMIM:618184, 1/1); Charcot-Marie-Tooth disease (OMIM:180800); Roussy-Lévy syndrome (ORPHA:3115, frequent); 6 more
- XRCC1: spinocerebellar ataxia, autosomal recessive 26 (OMIM:617633, 1/1)
- SLC52A2: Brown-Vialetto-van Laere syndrome 2 (OMIM:614707)
- LPIN1: myoglobinuria, acute recurrent, autosomal recessive (OMIM:268200)
- CARS2: combined oxidative phosphorylation defect type 27 (OMIM:616672)
- SYNE1: arthrogryposis multiplex congenita 3, myogenic type (OMIM:618484, 1/2)
- POMK: Walker-Warburg syndrome (ORPHA:899, very frequent)
- YARS1: Charcot-Marie-Tooth disease dominant intermediate C (OMIM:608323, 1/1)
- RNF170: autosomal dominant sensory ataxia 1 (OMIM:608984)
- SPTLC1: neuropathy, hereditary sensory and autonomic, type 1A (OMIM:162400)
- NDUFAF2: mitochondrial complex I deficiency, nuclear type 10 (OMIM:618233, 1/1)
- KLHL41: Intermediate nemaline myopathy (ORPHA:171433, occasional); Childhood-onset nemaline myopathy (ORPHA:171439, occasional)
- ATP1A2: Alternating hemiplegia of childhood (ORPHA:2131, occasional)
- CD59: primary CD59 deficiency (OMIM:612300)
- CAPRIN1: neurodegeneration, childhood-onset, with cerebellar ataxia and cognitive decline (OMIM:620636, 1/2)
- ATP1A1: Charcot-Marie-tooth disease, axonal, type 2DD (OMIM:618036)
- MARS1: Charcot-Marie-Tooth disease axonal type 2U (OMIM:616280)
- TRIP4 (thyroid hormone receptor interactor 4): spinal muscular atrophy with congenital bone fractures 1 (OMIM:616866, 2/2)
- ANXA11: inclusion body myopathy and brain white matter abnormalities (OMIM:619733, 6/11)
- DARS2: Charcot-Marie-tooth disease axonal type 2LL (OMIM:621485, 1/1)
- MPV17: Charcot-Marie-Tooth disease, axonal, type 2EE (OMIM:618400); mitochondrial DNA depletion syndrome 6 (hepatocerebral type) (OMIM:256810, 8/9)
- GARS1: spinal muscular atrophy, infantile, James type (OMIM:619042, 3/3)
- CRPPA: muscular dystrophy-dystroglycanopathy (congenital with brain and eye anomalies), type A, 7 (OMIM:614643); Walker-Warburg syndrome (ORPHA:899, very frequent)
- PPIB: Autosomal dominant optic atrophy, classic form (ORPHA:98673, very rare)
- MAP3K20: Congenital fiber-type disproportion myopathy (ORPHA:2020, frequent)
- RHOBTB2: Alternating hemiplegia of childhood (ORPHA:2131, occasional)
- FDXR: multiple mitochondrial dysfunctions syndrome 9B (OMIM:620887, 1/1)
- ENTPD1: Autosomal recessive spastic paraplegia type 64 (ORPHA:401810, occasional)
- CAV3: Distal myopathy, Tateyama type (ORPHA:488650)
- ZC4H2: Wieacker-Wolff syndrome (OMIM:314580)
- DPYD: Dihydropyrimidine dehydrogenase deficiency (ORPHA:1675, occasional)
- POMGNT1 (protein O-linked mannose N-acetylglucosaminyltransferase 1 (beta 1,2-)): Walker-Warburg syndrome (ORPHA:899, very frequent)
- HSPB8: Charcot-Marie-Tooth disease axonal type 2L (OMIM:608673); myopathy, myofibrillar, 13, with rimmed vacuoles (OMIM:621078, 1/1)
- KBTBD13: Childhood-onset nemaline myopathy (ORPHA:171439, occasional)
- NARS2: combined oxidative phosphorylation defect type 24 (OMIM:616239)
- SLC12A6: Charcot-Marie-Tooth disease, axonal, IIa 2II (OMIM:620068, 1/1); agenesis of the corpus callosum with peripheral neuropathy (OMIM:218000, 2/3)
- MED25: Charcot-Marie-Tooth disease type 2B2 (OMIM:605589)
- FHL1: myopathy, reducing body, X-linked, early-onset, severe (OMIM:300717)
- PMP22: Charcot-Marie-Tooth disease type 1E (OMIM:118300); Charcot-Marie-Tooth disease (OMIM:180800); Roussy-Lévy syndrome (ORPHA:3115, frequent); 2 more
- ADCY6: lethal congenital contracture syndrome 8 (OMIM:616287, 3/3)
- LRP12: oculopharyngodistal myopathy 1 (OMIM:164310); Oculopharyngodistal myopathy (ORPHA:98897, occasional)
- RFC1: Cerebellar ataxia with neuropathy and bilateral vestibular areflexia syndrome (ORPHA:504476, frequent)
- GIPC1: Oculopharyngodistal myopathy (ORPHA:98897, occasional)
- ERCC8: Cockayne syndrome type 3 (ORPHA:90324, frequent)
- FKTN: Walker-Warburg syndrome (ORPHA:899, very frequent); muscular dystrophy-dystroglycanopathy (congenital with brain and eye anomalies), type A, 4 (OMIM:253800)
- ISCU (iron-sulfur cluster assembly enzyme): hereditary myopathy with lactic acidosis due to ISCU deficiency (OMIM:255125, 1/1)
- LARGE1: Walker-Warburg syndrome (ORPHA:899, very frequent); muscular dystrophy-dystroglycanopathy (congenital with brain and eye anomalies), type A6 (OMIM:613154, 2/2)
- NEFL: Charcot-Marie-Tooth disease type 1F (ORPHA:101085, frequent); Charcot-Marie-Tooth disease type 2E (OMIM:607684, 2/2); Charcot-Marie-Tooth disease type 1F (OMIM:607734, 4/9); 1 more
- PEX10: peroxisome biogenesis disorder 6B (OMIM:614871, 1/2)
- VPS13A: VPS13A-related neurodegenerative disease (OMIM:200150, 1/2)
- MT-TT: Lethal infantile mitochondrial myopathy (ORPHA:254857, occasional)
- DCAF8: giant axonal neuropathy 2 (OMIM:610100)
- GCSH (glycine cleavage system protein H): multiple mitochondrial dysfunctions syndrome 7 (OMIM:620423, 1/1)
- COLQ: Synaptic congenital myasthenic syndrome (ORPHA:98915, occasional)
- HACD1: congenital myopathy 11 (OMIM:619967, 8/8); Congenital fiber-type disproportion myopathy (ORPHA:2020, frequent)
- GDAP1: Charcot-Marie-Tooth disease axonal type 2K (OMIM:607831); Charcot-Marie-Tooth disease, axonal, with vocal cord paresis, autosomal recessive (OMIM:607706, 9/9); Autosomal recessive Charcot-Marie-Tooth disease with hoarseness (ORPHA:101097, frequent); 3 more
- RMND1: combined oxidative phosphorylation defect type 11 (OMIM:614922, 1/5)
- MTTP: Abetalipoproteinemia (ORPHA:14, frequent)
- MYPN: Childhood-onset nemaline myopathy (ORPHA:171439, occasional)
- ALG14: Congenital myasthenic syndrome with glycosylation defect (ORPHA:353327, frequent)
- SH3TC2: Charcot-Marie-Tooth disease type 4C (ORPHA:99949, frequent)
- HNRNPK: Neurodevelopmental disorder-craniofacial dysmorphism-cardiac defect-skeletal anomalies syndrome due to a point mutation (ORPHA:453504, occasional); Neurodevelopmental disorder-craniofacial dysmorphism-cardiac defect-skeletal anomalies syndrome due to 9q21.3 microdeletion (ORPHA:352665, occasional)
- HSD17B4: Perrault syndrome 1 (OMIM:233400, occasional)
- FGD4: Charcot-Marie-Tooth disease type 4H (OMIM:609311, 6/6)
- ITPR3: immunodeficiency 133 (OMIM:621254, 1/1)
- VAMP1: myasthenic syndrome, congenital, 25, presynaptic (OMIM:618323, 1/1)
- POMT2: Walker-Warburg syndrome (ORPHA:899, very frequent); muscular dystrophy-dystroglycanopathy (congenital with impaired intellectual development), type B, 2 (OMIM:613156)
- SNAP29: CEDNIK syndrome (OMIM:609528, 7/7); CEDNIK syndrome (ORPHA:66631, frequent)
- TRIM32: autosomal recessive limb-girdle muscular dystrophy type 2H (OMIM:254110)
- KIF1B: Charcot-Marie-Tooth disease type 2A1 (OMIM:118210)
- MYH14: MYH14-related peripheral neuropathy-myopathy-hoarseness-hearing loss syndrome (ORPHA:397744, occasional)
- ERBB3: visceral neuropathy, familial, 1, autosomal recessive (OMIM:243180)
- GFPT1: Congenital myasthenic syndrome with glycosylation defect (ORPHA:353327, frequent)
- PEX14: peroxisome biogenesis disorder 13A (Zellweger) (OMIM:614887, 1/1)
- WNK1: neuropathy, hereditary sensory and autonomic, type 2A (OMIM:201300)
- ATP11A: leukodystrophy, hypomyelinating, 24 (OMIM:619851, 1/1)
- B4GAT1: Walker-Warburg syndrome (ORPHA:899, very frequent)
- GAA: Glycogen storage disease due to acid maltase deficiency, infantile onset (ORPHA:308552, frequent); glycogen storage disease II (OMIM:232300)
- MYL1: congenital myopathy with reduced type 2 muscle fibers (OMIM:618414, 1/2)
- ASAH1: spinal muscular atrophy-progressive myoclonic epilepsy syndrome (OMIM:159950)
- SNUPN: muscular dystrophy, limb-girdle, autosomal recessive 29 (OMIM:620793, 2/2)
- GJB1: X-linked Charcot-Marie-Tooth disease type 1 (ORPHA:101075, very frequent)
- B3GALNT2 (beta-1,3-N-acetylgalactosaminyltransferase 2): Walker-Warburg syndrome (ORPHA:899, very frequent)
- TRIM2 (tripartite motif containing 2): Charcot-Marie-Tooth disease type 2R (OMIM:615490, 1/1)
- ERCC6: Cockayne syndrome type 3 (ORPHA:90324, frequent); De Sanctis-Cacchione syndrome (OMIM:278800)
- FKRP: Walker-Warburg syndrome (ORPHA:899, very frequent)
- GOSR2: muscular dystrophy, congenital, with or without seizures (OMIM:620166, 2/4); progressive myoclonic epilepsy type 6 (OMIM:614018, 6/6)
- ATXN1: spinocerebellar ataxia type 1 (OMIM:164400)
- RAI1: Smith-Magenis syndrome (OMIM:182290)
- EGR2: Charcot-Marie-Tooth disease type 3 (OMIM:145900, 1/1); Charcot-Marie-Tooth disease type 4E (OMIM:605253)
- TDP1: Spinocerebellar ataxia with axonal neuropathy type 1 (ORPHA:94124, frequent); spinocerebellar ataxia, autosomal recessive, with axonal neuropathy 1 (OMIM:607250, 3/3)
- SUCLG1: mitochondrial DNA depletion syndrome 9 (OMIM:245400, 1/1)
- JPH1: Charcot-Marie-Tooth disease axonal type 2K (OMIM:607831)
- NEUROG1 (neurogenin 1): cranial dysinnervation disorder, congenital, with absent corneal reflex and developmental delay (OMIM:620469, 1/1)
- SPTBN4 (spectrin beta, non-erythrocytic 4): neurodevelopmental disorder with hypotonia, neuropathy, and deafness (OMIM:617519, 5/6)
- SLC2A1: Alternating hemiplegia of childhood (ORPHA:2131, occasional)
- DNM1L: encephalopathy, lethal, due to defective mitochondrial peroxisomal fission 1 (OMIM:614388, 1/1); Autosomal dominant optic atrophy, classic form (ORPHA:98673, very rare)
- PNPLA6: Boucher-Neuhauser syndrome (OMIM:215470)
- PEX3: peroxisome biogenesis disorder 10A (Zellweger) (OMIM:614882)
- SIL1: Marinesco-Sjögren syndrome (ORPHA:559, occasional)
- COG7: COG7-CDG (ORPHA:79333, frequent)
- COL4A1: Walker-Warburg syndrome (ORPHA:899, very frequent)
- COL25A1: Neurogenic arthrogryposis multiplex congenita (ORPHA:1143, frequent)
- DAG1: Walker-Warburg syndrome (ORPHA:899, very frequent)
- MT-TL2: Alternating hemiplegia of childhood (ORPHA:2131, occasional)
- SBF2: Charcot-Marie-Tooth disease type 4B2 (OMIM:604563)
- ALG1: ALG1-congenital disorder of glycosylation (OMIM:608540, 1/1)
- DNAJB2: neuronopathy, distal hereditary motor, autosomal recessive 5 (OMIM:614881, 3/3)
- TBCK: hypotonia, infantile, with psychomotor retardation and characteristic facies 3 (OMIM:616900, 8/8); TBCK-related encephalopathy-severe hypotonia-craniofacial dysmorphism syndrome (ORPHA:488632, frequent)
- PLEKHG5 (pleckstrin homology and RhoGEF domain containing G5): Charcot-Marie-Tooth disease recessive intermediate C (OMIM:615376, 6/6); neuronopathy, distal hereditary motor, autosomal recessive 4 (OMIM:611067)
- SLC25A46: pontocerebellar hypoplasia, type 1E (OMIM:619303, 1/4); neuropathy, hereditary motor and sensory, type 6B (OMIM:616505, 1/6)
- IBA57: hereditary spastic paraplegia 74 (OMIM:616451)
- SBF1: Charcot-Marie-Tooth disease type 4B3 (OMIM:615284, 3/3)

Genes in whose patients this phenotype was looked for and not seen (1):
- BORCS8 : neurodegeneration, infantile-onset, with optic atrophy and brain abnormalities (OMIM:620987, 0/2)

Further genes annotated to more specific terms (68):
BAG3 TCAP WARS1 COG8 ITPR1 POLG2 HSPB1 ACOX1 NDC1 DYSF ARHGAP19 VCP RTN2 SACS SMN2 SPG11 IGHMBP2 HARS1 RAB3A FAM111B PMP2 CLPB SLC5A6 SCN11A BORCS8
SIGMAR1 ATXN3 TOR1A DES PNPT1 LIFR ATP6AP2 COASY FXN RRM2B REEP1 DKK1 PDK3 ORAI1 MRE11 KLC2 SCN10A MCM3AP MYF6 RNASEH1 PSMC1 CTSA GLE1 SQSTM1 GNE
MMADHC STIM1 COX18 KLHL9 DNAJC3 ALDH18A1 SLC25A4 HSPB3 ARL6IP1 GBE1 SPTAN1 XK PGM3 FBLN5 MAG GNB4 CCDC47 SLC9A1

Identifier: HP:0001284
Synonyms: Absent deep tendon reflexes; Absent tendon reflexes; Deep tendon reflexes absent; Loss of deep tendon reflexes; Lost deep tendon reflexes
Parent terms: is a Diminished deep tendon reflex
Child terms with annotated genes: Areflexia of lower limbs (106); Areflexia of upper limbs (11)
